Structure: dentary
Species: Danio rerio
Database: Alliance of Genome Resources curated wild-type expression
Description: Dermal bone that forms the antero-lateral part of the lower jaw. It first appears around the anterior end of Meckel's cartilage (5.1 mm NL). In the adult, the dentary meets its counterpart anteriorly at the mandibular symphysis. The dentary abuts the retroarticular posteriorly, and it surround the anguloarticular. The dentary is connected to the maxilla by the maxillo-mandibular ligament. Dentary teeth are absent in cypriniforms, but are present in other ostariophysans.
Identifier: ZFA:0000191
Synonyms: dentary bone
Parent terms: is a dermal bone; part of dermatocranium; part of ventral mandibular arch
Aspect: zebrafish anatomy

Genes expressed here (19):
- bmper (BMP binding endothelial regulator): (Larval:Day 4, RNA in situ) PMID:18654627
- col10a1a (collagen, type X, alpha 1a): (Larval:Day 5, RNA in situ) PMID:31270539; (Larval:Day 5, RNA in situ) PMID:20226781; 9 more
- col11a2 (collagen, type XI, alpha 2): (Larval:Day 6, RNA in situ) PMID:22390748
- col1a2 (collagen, type I, alpha 2): (Larval:Day 4, RNA in situ) PMID:19161246; (Larval:Day 4, RNA in situ) PMID:26404503; 3 more
- col2a1a (collagen, type II, alpha 1a): (Larval:Day 6, RNA in situ) PMID:22390748
- dlx1a (distal-less homeobox 1a): (Larval:Day 4, RNA in situ) PMID:16534783; (Larval:Protruding-mouth, RNA in situ) PMID:16534783
- dlx2a (distal-less homeobox 2a): (Larval:Protruding-mouth, RNA in situ) PMID:16534783; (Larval:Day 4, RNA in situ) PMID:16534783
- dlx2b (distal-less homeobox 2b): (Larval:Day 4, RNA in situ) PMID:16534783
- dlx3b (distal-less homeobox 3b): (Larval:Protruding-mouth, RNA in situ) PMID:16534783
- dlx4a (distal-less homeobox 4a): (Larval:Day 4, RNA in situ) PMID:16534783; (Larval:Protruding-mouth, RNA in situ) PMID:16534783
- dlx4b (distal-less homeobox 4b): (Larval:Day 4, RNA in situ) PMID:16534783
- dlx5a (distal-less homeobox 5a): (Larval:Day 4, RNA in situ) PMID:16534783; (Larval:Protruding-mouth, RNA in situ) PMID:16534783
- dlx6a (distal-less homeobox 6a): (Larval:Day 4, RNA in situ) PMID:16534783
- hapln1a (hyaluronan and proteoglycan link protein 1a): (Larval:Day 5, RNA in situ) PMID:19267601; (Larval:Day 4, RNA in situ) PMID:19267601
- runx2a (RUNX family transcription factor 2a): (Larval:Protruding-mouth, RNA in situ) PMID:30424580; (Larval:Protruding-mouth, RNA in situ) PMID:26404503; 6 more
- sp7 (Sp7 transcription factor): (Larval:Protruding-mouth, RNA in situ) PMID:19161246; (Larval:Protruding-mouth, RNA in situ) PMID:22761277; 3 more
- sparc (secreted protein, acidic, cysteine-rich (osteonectin)): (Larval:Protruding-mouth, RNA in situ) PMID:19161246; (Larval:Day 5, RNA in situ) PMID:19161246; 1 more
- spp1 (secreted phosphoprotein 1): (Larval:Day 5, RNA in situ) PMID:24402279
- vcanb (versican b): (Larval:Day 4, RNA in situ) PMID:15003632
